GOBP_REGULATION_OF_RESPONSE_TO_NUTRIENT_LEVELS
Mus musculus, MSigDB 2026.2.Mm, GO biological process

regulation of response to nutrient levels

Exact source: GO:0032107

Members (43):
- Adcy3 (adenylate cyclase 3)
- Agrp (agouti related neuropeptide)
- Bax (BCL2-associated X protein)
- Bbs2 (Bardet-Biedl syndrome 2)
- Bbs4 (Bardet-Biedl syndrome 4)
- Bcl2 (B cell leukemia/lymphoma 2)
- Cartpt (CART prepropeptide)
- Cck (cholecystokinin)
- Cyp27b1 (cytochrome P450, family 27, subfamily b, polypeptide 1)
- Gcg (glucagon)
- Gdf15 (growth differentiation factor 15)
- Gfral (GDNF family receptor alpha like)
- Gh (growth hormone)
- Ghr (growth hormone receptor)
- Ghrl (ghrelin)
- Ghsr (growth hormone secretagogue receptor)
- Gpr45 (G protein-coupled receptor 45)
- Kank2 (KN motif and ankyrin repeat domains 2)
- Lep (leptin)
- Mc4r (melanocortin 4 receptor)
- Med1 (mediator complex subunit 1)
- Mkks (McKusick-Kaufman syndrome)
- Mn1 (Mn1 proto-oncogene, transcriptional regulator)
- Mtor (mechanistic target of rapamycin kinase)
- Nenf (neuron derived neurotrophic factor)
- Npff (neuropeptide FF-amide peptide precursor)
- Npy (neuropeptide Y)
- Nr1h4 (nuclear receptor subfamily 1, group H, member 4)
- Nucb2 (nucleobindin 2)
- Oprm1 (opioid receptor, mu 1)
- Or4m1 (olfactory receptor family 4 subfamily M member 1)
- Pomc (pro-opiomelanocortin-alpha)
- Ppara (peroxisome proliferator activated receptor alpha)
- Prkcg (protein kinase C, gamma)
- Pyy (peptide YY)
- Rxra (retinoid X receptor alpha)
- Rxrb (retinoid X receptor beta)
- Snai2 (snail family zinc finger 2)
- Snw1 (SNW domain containing 1)
- Spx (spexin hormone)
- Trim24 (tripartite motif-containing 24)
- Ucn (urocortin)
- Vdr (vitamin D (1,25-dihydroxyvitamin D3) receptor)
